Organism: Homo sapiens
Source: Harmonizome dataset HMDB Metabolites of Enzymes
Set type: metabolite
Association: protein-metabolite associations by manual literature curation
Measurement: association by literature curation

Genes (34):
APOA1, APOA4, APOA5, APOB, APOC3, APOE, CD36, CEL, CES1, CETP, CPT1A, CPT1B, CPT2, DGAT1, DGAT2, LIPA, LIPC, LIPE, LIPF, LIPG, LPL, MGLL, MOGAT1, MOGAT2, MOGAT3,
MTTP, P4HB, PLB1, PNLIP, PNLIPRP1, PNLIPRP2, PNPLA3, PNPLA4, SLC27A1

Set: TG(20:2n6/22:5(4Z,7Z,10Z,13Z,16Z)/18:3(9Z,12Z,15Z))
Link: http://www.hmdb.ca/metabolites/HMDB53556
